intellectual developmental disorder with nasal speech, dysmorphic facies, and variable skeletal anomalies
Homo sapiens, GenCC gene-disease validity submissions

Identifier: MONDO:0032832

Genes (1):
- CNOT2 (CCR4-NOT transcription complex subunit 2): strong (autosomal dominant, Labcorp Genetics (formerly Invitae)) PMID:28191890 PMID:30768759; strong (autosomal dominant, G2P) PMID:21299754 PMID:31145527; supportive (autosomal dominant, Orphanet) PMID:36224108
